pulmonary hypoplasia
Mus musculus (genes given as human orthologs), Harmonizome dataset MPO Gene-Phenotype Associations

Link: http://www.informatics.jax.org/searches/Phat.cgi?id=MP:0001178
Set type: phenotype
Association: gene-phenotype associations from phenotyping studies of knockout mice
Measurement: association by various assays depending on phenotype

Genes (44):
- ACAN (aggrecan)
- ADAM17 (ADAM metallopeptidase domain 17)
- BAG6 (BAG cochaperone 6)
- CBY1 (chibby 1, beta catenin antagonist)
- CCN2 (cellular communication network factor 2)
- CELSR1 (cadherin EGF LAG seven-pass G-type receptor 1)
- COL2A1 (collagen type II alpha 1 chain)
- CPLANE1 (ciliogenesis and planar polarity effector complex subunit 1)
- DHCR7 (7-dehydrocholesterol reductase)
- FEN1 (flap structure-specific endonuclease 1)
- FENDRR (FOXF1 adjacent non-coding developmental regulatory RNA)
- FGF9 (fibroblast growth factor 9)
- FUZ (fuzzy planar cell polarity protein)
- GLI2 (GLI family zinc finger 2)
- HBEGF (heparin binding EGF like growth factor)
- IFT88 (intraflagellar transport 88)
- KIF7 (kinesin family member 7)
- LOX (lysyl oxidase)
- MAPK6 (mitogen-activated protein kinase 6)
- MKS1 (MKS transition zone complex subunit 1)
- MMP14 (matrix metallopeptidase 14)
- MYCN (MYCN proto-oncogene, bHLH transcription factor)
- MYOG (myogenin)
- NFIB (nuclear factor I B)
- NKX2-1 (NK2 homeobox 1)
- NUBP1 (NUBP iron-sulfur cluster assembly factor 1, cytosolic)
- PBX1 (PBX homeobox 1)
- PCSK5 (proprotein convertase subtilisin/kexin type 5)
- PDGFRA (platelet derived growth factor receptor alpha)
- PKD1 (polycystin 1, transient receptor potential channel interacting)
- PRDM16 (PR/SET domain 16)
- PRRX1 (paired related homeobox 1)
- RDH10 (retinol dehydrogenase 10)
- RSPO2 (R-spondin 2)
- SHH (sonic hedgehog signaling molecule)
- SOX11 (SRY-box transcription factor 11)
- TBC1D32 (TBC1 domain family member 32)
- TCF21 (transcription factor 21)
- TGFB3 (transforming growth factor beta 3)
- VANGL2 (VANGL planar cell polarity protein 2)
- WDR35 (WD repeat domain 35)
- WNT2 (Wnt family member 2)
- WNT7B (Wnt family member 7B)
- ZFPM2 (zinc finger protein, FOG family member 2)
